Gene list: abnormal placenta vasculature
Species: Mus musculus (genes given as human orthologs)
Database: Harmonizome dataset MPO Gene-Phenotype Associations
Description: any structural anomaly of the vessels of the placenta (Mammalian Phenotype Ontology, MP_0003231)
Link: http://www.informatics.jax.org/searches/Phat.cgi?id=MP:0003231
Set type: phenotype
Association: gene-phenotype associations from phenotyping studies of knockout mice
Measurement: association by various assays depending on phenotype

Genes (98):
- WNK1 (WNK lysine deficient protein kinase 1)
- GJB2 (gap junction protein beta 2)
- FBXW8 (F-box and WD repeat domain containing 8)
- NOTCH1 (notch receptor 1)
- NCOA6 (nuclear receptor coactivator 6)
- SPINT1 (serine peptidase inhibitor, Kunitz type 1)
- NUMB (NUMB endocytic adaptor protein)
- SDC4 (syndecan 4)
- ERN1 (endoplasmic reticulum to nucleus signaling 1)
- RSPO3 (R-spondin 3)
- PKD2 (polycystin 2, transient receptor potential cation channel)
- HGF (hepatocyte growth factor)
- FOSL1 (FOS like 1, AP-1 transcription factor subunit)
- COMMD1 (copper metabolism domain containing 1)
- FN1 (fibronectin 1)
- ASCL2 (achaete-scute family bHLH transcription factor 2)
- PAXIP1 (PAX interacting protein 1)
- FZD5 (frizzled class receptor 5)
- HSP90AB1 (heat shock protein 90 alpha family class B member 1)
- MAP2K1 (mitogen-activated protein kinase kinase 1)
- DLK1 (delta like non-canonical Notch ligand 1)
- TAL1 (TAL bHLH transcription factor 1, erythroid differentiation factor)
- ZFP36L1 (ZFP36 like 1 zinc finger CCCH-type)
- LLGL2 (LLGL scribble cell polarity complex component 2)
- PDGFRA (platelet derived growth factor receptor alpha)
- HOXA13 (homeobox A13)
- SAV1 (salvador family WW domain containing protein 1)
- SETD2 (SET domain containing 2, histone lysine methyltransferase)
- GAB1 (GRB2 associated binding protein 1)
- UBR4 (ubiquitin protein ligase E3 component n-recognin 4)
- CHUK (component of inhibitor of nuclear factor kappa B kinase complex)
- MAPK7 (mitogen-activated protein kinase 7)
- RBPJ (recombination signal binding protein for immunoglobulin kappa J region)
- MED24 (mediator complex subunit 24)
- SENP1 (SUMO specific peptidase 1)
- RTEL1 (regulator of telomere elongation helicase 1)
- CTBP2 (C-terminal binding protein 2)
- FGFR2 (fibroblast growth factor receptor 2)
- MYH9 (myosin heavy chain 9)
- SNX13 (sorting nexin 13)
- BRAF (B-Raf proto-oncogene, serine/threonine kinase)
- UBE2L3 (ubiquitin conjugating enzyme E2 L3)
- CITED1 (Cbp/p300 interacting transactivator with ED-rich tail 1)
- PDGFRB (platelet derived growth factor receptor beta)
- ARAP3 (ArfGAP with RhoGAP domain, ankyrin repeat and PH domain 3)
- BIRC6 (baculoviral IAP repeat containing 6)
- WNT2 (Wnt family member 2)
- WASF2 (WASP family member 2)
- DLC1 (DLC1 Rho GTPase activating protein)
- RAF1 (Raf-1 proto-oncogene, serine/threonine kinase)
- HUS1 (HUS1 checkpoint clamp component)
- ESX1 (ESX homeobox 1)
- ITGAV (integrin subunit alpha V)
- CXADR (CXADR cell adhesion molecule)
- HS6ST1 (heparan sulfate 6-O-sulfotransferase 1)
- PDGFB (platelet derived growth factor subunit B)
- PARVA (parvin alpha)
- RICTOR (RPTOR independent companion of MTOR complex 2)
- ERG (ETS transcription factor ERG)
- UBP1 (upstream binding protein 1)
- PAK4 (p21 (RAC1) activated kinase 4)
- ITGB1 (integrin subunit beta 1)
- DPH3 (diphthamide biosynthesis 3)
- SOCS3 (suppressor of cytokine signaling 3)
- CDH5 (cadherin 5)
- ERVFRD-1 (endogenous retrovirus group FRD member 1, envelope)
- PNPLA6 (patatin like domain 6, lysophospholipase)
- MAPK14 (mitogen-activated protein kinase 14)
- OVOL2 (ovo like zinc finger 2)
- SLC8A1 (solute carrier family 8 member A1)
- SSR3 (signal sequence receptor subunit 3)
- RPL38 (ribosomal protein L38)
- AKT1 (AKT serine/threonine kinase 1)
- FZR1 (fizzy and cell division cycle 20 related 1)
- DLX3 (distal-less homeobox 3)
- ELAVL1 (ELAV like RNA binding protein 1)
- PKD1 (polycystin 1, transient receptor potential channel interacting)
- IL10 (interleukin 10)
- CCN1 (cellular communication network factor 1)
- GCM1 (GCM transcription factor 1)
- ATF2 (activating transcription factor 2)
- DLL4 (delta like canonical Notch ligand 4)
- MED1 (mediator complex subunit 1)
- VHL (von Hippel-Lindau tumor suppressor)
- CDH1 (cadherin 1)
- ARNT (aryl hydrocarbon receptor nuclear translocator)
- MAP3K3 (mitogen-activated protein kinase kinase kinase 3)
- ITGB8 (integrin subunit beta 8)
- ETV2 (ETS variant transcription factor 2)
- SS18 (SS18 subunit of BAF chromatin remodeling complex)
- LAMA5 (laminin subunit alpha 5)
- MAPK1 (mitogen-activated protein kinase 1)
- PPARG (peroxisome proliferator activated receptor gamma)
- NOTCH2 (notch receptor 2)
- PALB2 (partner and localizer of BRCA2)
- COMT (catechol-O-methyltransferase)
- VEGFA (vascular endothelial growth factor A)
- STK11 (serine/threonine kinase 11)
